# granulocyte colony-stimulating factor signaling pathway

Organism: Bos taurus
Source: Gene Ontology annotations
Aspect: biological process
Evidence codes: IBA biological aspect of ancestor; IEA electronic annotation; ISS sequence or structural similarity

The series of molecular signals initiated by the binding of the cytokine granulocyte colony-stimulating factor (G-CSF) to its receptor on the surface of a target cell, and ending with the regulation of a downstream cellular process, e.g. transcription. G-CSF binds to the receptor (CSF3R).

Genes annotated directly (4):
- HCLS1 (hematopoietic cell-specific Lyn substrate 1): involved in, IEA
- HAX1 (HCLS1 associated protein X-1): involved in, IBA; IEA
- JAGN1 (jagunal homolog 1): involved in, ISS; IBA; IEA
- CSF3 (colony stimulating factor 3): involved in, IEA; IBA

Identifier: GO:0038158
Synonyms: CSF3 signaling pathway; G-CSF receptor signaling pathway; G-CSF signaling pathway; granulocyte colony-stimulating factor receptor signaling pathway
Parent terms: is a cytokine-mediated signaling pathway
